# decreased respiratory quotient

Organism: Mus musculus (genes given as human orthologs)
Source: Harmonizome dataset MPO Gene-Phenotype Associations
Set type: phenotype
Association: gene-phenotype associations from phenotyping studies of knockout mice
Measurement: association by various assays depending on phenotype

reduction in the ratio of the volume of carbon dioxide released to oxygen consumed by a body tissue or an organism compared to controls (Mammalian Phenotype Ontology, MP_0010379)

Genes (34):
- ACACB (acetyl-CoA carboxylase beta)
- ACOT13 (acyl-CoA thioesterase 13)
- ADRB2 (adrenoceptor beta 2)
- AGPAT2 (1-acylglycerol-3-phosphate O-acyltransferase 2)
- AGRP (agouti related neuropeptide)
- AKT1 (AKT serine/threonine kinase 1)
- ANGPTL2 (angiopoietin like 2)
- BBS5 (Bardet-Biedl syndrome 5)
- BSX (brain specific homeobox)
- CBL (Cbl proto-oncogene)
- CEACAM1 (CEA cell adhesion molecule 1)
- FFAR4 (free fatty acid receptor 4)
- FGL1 (fibrinogen like 1)
- FOXO1 (forkhead box O1)
- FTO (FTO alpha-ketoglutarate dependent dioxygenase)
- GHRL (ghrelin and obestatin prepropeptide)
- GHSR (growth hormone secretagogue receptor)
- GPR12 (G protein-coupled receptor 12)
- HADH (hydroxyacyl-CoA dehydrogenase)
- INS (insulin)
- KLF17 (KLF transcription factor 17)
- LEPR (leptin receptor)
- MAPK8IP1 (mitogen-activated protein kinase 8 interacting protein 1)
- MCHR1 (melanin concentrating hormone receptor 1)
- NFKB1 (nuclear factor kappa B subunit 1)
- NPY6RP (neuropeptide Y receptor Y6, pseudogene)
- PDE10A (phosphodiesterase 10A)
- PDYN (prodynorphin)
- PPP5C (protein phosphatase 5 catalytic subunit)
- PRMT3 (protein arginine methyltransferase 3)
- SIRT1 (sirtuin 1)
- TBC1D1 (TBC1 domain family member 1)
- TLR4 (toll like receptor 4)
- UCP1 (uncoupling protein 1)

Link: http://www.informatics.jax.org/searches/Phat.cgi?id=MP:0010379
